Leu/Val/Ile iModulon
Escherichia coli K-12 MG1655, iModulonDB, dataset modulome

Regulator: Lrp+IHF+Ile-tRNA+Leu-tRNA+Val-tRNA+ppGpp
Function: Branched-chain amino acid biosynthesis
Category: Amino Acid Metabolism
Overlap with the known regulon: precision 50%, recall 100%
Method: independent component analysis of an RNA expression compendium
Expression variance explained: 0.51%

Member genes:
- thrA (b0002): fused aspartate kinase/homoserine dehydrogenase 1 [Amino acid transport and metabolism]
- thrB (b0003): homoserine kinase [Nucleotide transport and metabolism]
- thrC (b0004): threonine synthase [Amino acid transport and metabolism]
- yaaX (b0005): DUF2502 domain-containing protein YaaX [Function unknown]
- ilvM (b3769): acetolactate synthase II subunit IlvM [Amino acid transport and metabolism]
- ilvE (b3770): branched-chain-amino-acid aminotransferase [Amino acid transport and metabolism]
- ilvD (b3771): dihydroxy-acid dehydratase [Amino acid transport and metabolism]
- ilvA (b3772): threonine deaminase [Amino acid transport and metabolism]
- ilvC (b3774): ketol-acid reductoisomerase (NADP(+)) [Amino acid transport and metabolism]
- ilvG (b4488): acetolactate synthase II subunit IlvG, N-terminal fragment (pseudogene) [Coenzyme transport and metabolism]
